Phenotype: Increased variability in muscle fiber diameter
Species: Homo sapiens
Database: Human Phenotype Ontology gene annotations
Description: An abnormally high degree of muscle fiber size variation. This phenotypic feature can be observed upon muscle biopsy.
Identifier: HP:0003557
Synonyms: Increased fiber size variation; Increased fibre size variation; Increased variability in muscle fiber size; Increased variability in muscle fibre diameter; Increased variability in muscle fibre size; Increased variation in fiber size
Parent terms: is a Abnormality of skeletal muscle fiber size

Genes with this phenotype in their diseases (126):
- CRYAB (crystallin alpha B): Alpha-B crystallin-related late-onset myopathy (ORPHA:399058, frequent)
- JAG2 (jagged canonical Notch ligand 2): muscular dystrophy, limb-girdle, autosomal recessive 27 (OMIM:619566, 2/14)
- POMT2 (protein O-mannosyltransferase 2): muscular dystrophy-dystroglycanopathy (congenital with brain and eye anomalies), type A2 (OMIM:613150, 1/1)
- HSPB8 (heat shock protein family B (small) member 8): myopathy, myofibrillar, 13, with rimmed vacuoles (OMIM:621078, 3/3)
- TNNT1 (troponin T1, slow skeletal type): nemaline myopathy 5B, autosomal recessive, childhood-onset (OMIM:620386, 3/4)
- HNRNPA2B1 (heterogeneous nuclear ribonucleoprotein A2/B1): Inclusion body myopathy with Paget disease of bone and frontotemporal dementia (ORPHA:52430, very frequent)
- LMOD3 (leiomodin 3): Typical nemaline myopathy (ORPHA:171436, frequent)
- RILPL1 (Rab interacting lysosomal protein like 1): oculopharyngodistal myopathy 4 (OMIM:619790, 1/2)
- TTN (titin): Hereditary myopathy with early respiratory failure (ORPHA:178464, frequent); autosomal recessive limb-girdle muscular dystrophy type 2J (OMIM:608807, 1/1); Tibial muscular dystrophy (ORPHA:609, frequent); 2 more
- COQ7 (coenzyme Q7, hydroxylase): autosomal recessive distal hereditary motor neuronopathy 9 (OMIM:620402, 1/1)
- TNNC2 (troponin C2, fast skeletal type): congenital myopathy 15 (OMIM:620161, 1/2)
- VCP (valosin containing protein): Inclusion body myopathy with Paget disease of bone and frontotemporal dementia (ORPHA:52430, very frequent); frontotemporal dementia and/or amyotrophic lateral sclerosis 6 (OMIM:613954, 1/9)
- TPM3 (tropomyosin 3): Cap myopathy (ORPHA:171881, occasional); Childhood-onset nemaline myopathy (ORPHA:171439, frequent)
- RFC4 (replication factor C subunit 4): Morimoto-Ryu-Malicdan neuromuscular syndrome (OMIM:621010, 2/2)
- NEFH (neurofilament heavy chain): Charcot-Marie-Tooth disease axonal type 2CC (OMIM:616924)
- CFL2 (cofilin 2): Typical nemaline myopathy (ORPHA:171436, frequent); nemaline myopathy 7 (OMIM:610687, 2/2)
- SLC25A12 (solute carrier family 25 member 12): developmental and epileptic encephalopathy, 39 (OMIM:612949, 1/2)
- TOR1AIP1 (torsin 1A interacting protein 1): autosomal recessive limb-girdle muscular dystrophy type 2Y (OMIM:617072, 1/1)
- UNC45B (unc-45 myosin chaperone B): myofibrillar myopathy 11 (OMIM:619178, 5/9)
- DPM3 (dolichyl-phosphate mannosyltransferase subunit 3, regulatory): muscular dystrophy-dystroglycanopathy type B15 (OMIM:618992, 1/1); DPM3-congenital disorder of glycosylation (OMIM:612937, 1/1)
- COL13A1 (collagen type XIII alpha 1 chain): congenital myasthenic syndrome 19 (OMIM:616720, 1/3)
- SYNE1 (spectrin repeat containing nuclear envelope protein 1): arthrogryposis multiplex congenita 3, myogenic type (OMIM:618484, 2/3)
- CAVIN1 (caveolae associated protein 1): congenital generalized lipodystrophy type 4 (OMIM:613327, 5/5)
- GUK1 (guanylate kinase 1): mitochondrial DNA depletion syndrome-21 (OMIM:621071, 4/4)
- LRP12 (LDL receptor related protein 12): oculopharyngodistal myopathy 1 (OMIM:164310)
- VRK1 (VRK serine/threonine kinase 1): neuronopathy, distal hereditary motor, autosomal recessive 10 (OMIM:620542, 1/1)
- SGCG (sarcoglycan gamma): autosomal recessive limb-girdle muscular dystrophy type 2C (OMIM:253700, 1/1); Gamma-sarcoglycan-related limb-girdle muscular dystrophy R5 (ORPHA:353, frequent)
- MYOT (myotilin): myofibrillar myopathy 3 (OMIM:609200, 1/1); Distal myotilinopathy (ORPHA:98911, frequent)
- STIM1 (stromal interaction molecule 1): Tubular aggregate myopathy (ORPHA:2593, frequent); myopathy, tubular aggregate, 1 (OMIM:160565, 4/9)
- ALG2 (ALG2 alpha-1,3/1,6-mannosyltransferase): congenital myasthenic syndrome 14 (OMIM:616228, 2/2)
- SCO2 (synthesis of cytochrome C oxidase 2): cardioencephalomyopathy, fatal infantile, due to cytochrome c oxidase deficiency 1 (OMIM:604377, 1/1)
- MEGF10 (multiple EGF like domains 10): MEGF10-related myopathy (OMIM:614399, 6/7); congenital myopathy 10B (OMIM:620249, 1/1)
- FKTN (fukutin): dilated cardiomyopathy 1X (OMIM:611615)
- FHL1 (four and a half LIM domains 1): X-linked myopathy with postural muscle atrophy (OMIM:300696, 1/1); reducing body myopathy 1B (OMIM:300718); myopathy, reducing body, X-linked, early-onset, severe (OMIM:300717)
- SYNE2 (spectrin repeat containing nuclear envelope protein 2): Emery-Dreifuss muscular dystrophy 5, autosomal dominant (OMIM:612999, 1/1)
- LYRM4 (LYR motif containing 4): combined oxidative phosphorylation deficiency 19 (OMIM:615595, 1/2)
- AARS2 (alanyl-tRNA synthetase 2, mitochondrial): combined oxidative phosphorylation defect type 8 (OMIM:614096, 1/2)
- POPDC3 (popeye domain cAMP effector 3): muscular dystrophy, limb-girdle, autosomal recessive 26 (OMIM:618848)
- YME1L1 (YME1 like 1 ATPase): optic atrophy 11 (OMIM:617302, 1/1)
- AHCY (adenosylhomocysteinase): hypermethioninemia with deficiency of S-adenosylhomocysteine hydrolase (OMIM:613752, 1/1)
- SMPX (small muscle protein X-linked): myopathy, distal, 7, adult-onset, X-linked (OMIM:301075, 5/7)
- SQSTM1 (sequestosome 1): distal myopathy with rimmed vacuoles (OMIM:617158)
- MYH14 (myosin heavy chain 14): MYH14-related peripheral neuropathy-myopathy-hoarseness-hearing loss syndrome (ORPHA:397744, frequent)
- OPA1 (OPA1 mitochondrial dynamin like GTPase): optic atrophy with or without deafness, ophthalmoplegia, myopathy, ataxia, and neuropathy (OMIM:125250)
- MICU1 (mitochondrial calcium uptake 1): Proximal myopathy with extrapyramidal signs (ORPHA:401768, frequent)
- SYT2 (synaptotagmin 2): myasthenic syndrome, congenital, 7B, presynaptic, autosomal recessive (OMIM:619461, 1/7)
- DTNA (dystrobrevin alpha): myopathy with myalgia, increased serum creatine kinase, and with or without episodic rhabdomyolysis 2 (OMIM:620971, 6/8)
- SMN1 (survival of motor neuron 1, telomeric): spinal muscular atrophy, type IV (OMIM:271150, 1/1)
- GNE (glucosamine (UDP-N-acetyl)-2-epimerase/N-acetylmannosamine kinase): GNE myopathy (ORPHA:602, frequent)
- MYH2 (myosin heavy chain 2): myopathy, proximal, and ophthalmoplegia (OMIM:605637, 1/1)
- SUCLG1 (succinate-CoA ligase GDP/ADP-forming subunit alpha): Fatal infantile lactic acidosis with methylmalonic aciduria (ORPHA:17, occasional)
- MAP3K20 (mitogen-activated protein kinase kinase kinase 20): myopathy, centronuclear, 6, with fiber-type disproportion (OMIM:617760, 4/4)
- KIF5A (kinesin family member 5A): myoclonus, intractable, neonatal (OMIM:617235, 1/1)
- ALDOA (aldolase, fructose-bisphosphate A): glycogen storage disease due to aldolase A deficiency (OMIM:611881, 1/1)
- CCDC174 (coiled-coil domain containing 174): severe hypotonia-psychomotor developmental delay-strabismus-cardiac septal defect syndrome (OMIM:616816, occasional)
- OBSCN (obscurin, cytoskeletal calmodulin and titin-interacting RhoGEF): rhabdomyolysis, susceptibility to, 1 (OMIM:620235, 3/5)
- POMGNT1 (protein O-linked mannose N-acetylglucosaminyltransferase 1 (beta 1,2-)): autosomal recessive limb-girdle muscular dystrophy type 2O (OMIM:613157, 1/1)
- CAPN3 (calpain 3): muscular dystrophy, limb-girdle, autosomal dominant 4 (OMIM:618129)
- MIPEP (mitochondrial intermediate peptidase): lethal left ventricular non-compaction-seizures-hypotonia-cataract-developmental delay syndrome (OMIM:617228, 2/3)
- TPM2 (tropomyosin 2): Typical nemaline myopathy (ORPHA:171436, frequent); Cap myopathy (ORPHA:171881, occasional); Childhood-onset nemaline myopathy (ORPHA:171439, frequent)
- MFN2 (mitofusin 2): multiple symmetric lipomatosis (OMIM:151800, 1/1)
- TAMM41 (TAM41 mitochondrial translocator assembly and maintenance homolog): combined oxidative phosphorylation deficiency 56 (OMIM:620139, 1/2)
- DAG1 (dystroglycan 1): muscular dystrophy-dystroglycanopathy (congenital with brain and eye anomalies), type A9 (OMIM:616538, 2/2)
- TCAP (titin-cap): autosomal recessive limb-girdle muscular dystrophy type 2G (OMIM:601954)
- KBTBD13 (kelch repeat and BTB domain containing 13): Childhood-onset nemaline myopathy (ORPHA:171439, frequent)
- TRIM32 (tripartite motif containing 32): TRIM32-related limb-girdle muscular dystrophy R8 (ORPHA:1878, very frequent); autosomal recessive limb-girdle muscular dystrophy type 2H (OMIM:254110)
- ISCU (iron-sulfur cluster assembly enzyme): hereditary myopathy with lactic acidosis due to ISCU deficiency (OMIM:255125, 1/1)
- TRIM63 (tripartite motif containing 63): hypertrophic cardiomyopathy 31 (OMIM:621270, 2/2)
- ANXA11 (annexin A11): inclusion body myopathy and brain white matter abnormalities (OMIM:619733)
- TUBA4A (tubulin alpha 4a): congenital myopathy 26 (OMIM:621225, 2/2)
- TBCK (TBC1 domain containing kinase): hypotonia, infantile, with psychomotor retardation and characteristic facies 3 (OMIM:616900, 2/2)
- ANO5 (anoctamin 5): Anoctamin-5-related limb-girdle muscular dystrophy R12 (ORPHA:206549, frequent)
- RYR1 (ryanodine receptor 1): congenital multicore myopathy with external ophthalmoplegia (OMIM:255320, 1/1); central core myopathy (OMIM:117000, 5/5); Congenital multicore myopathy with external ophthalmoplegia (ORPHA:98905, frequent)
- MB (myoglobin): myopathy, sarcoplasmic body (OMIM:620286, 11/14)
- NOTCH2NLC (notch 2 N-terminal like C): oculopharyngodistal myopathy 3 (OMIM:619473, 7/7)
- MSTO1 (misato mitochondrial distribution and morphology regulator 1): mitochondrial myopathy-cerebellar ataxia-pigmentary retinopathy syndrome (OMIM:617675); Mitochondrial myopathy-cerebellar ataxia-pigmentary retinopathy syndrome (ORPHA:502423, frequent)
- KY (kyphoscoliosis peptidase): myofibrillar myopathy 7 (OMIM:617114, 1/1)
- DNAJB6 (DnaJ heat shock protein family (Hsp40) member B6): DNAJB6-related limb-girdle muscular dystrophy D1 (ORPHA:34516, frequent)
- CTBP1 (C-terminal binding protein 1): hypotonia, ataxia, developmental delay, and tooth enamel defect syndrome (OMIM:617915, 2/4)
- THOC2 (THO complex subunit 2): arthrogryposis multiplex congenita-7, X-linked (OMIM:301127, 1/1)
- KLHL41 (kelch like family member 41): Typical nemaline myopathy (ORPHA:171436, frequent); Childhood-onset nemaline myopathy (ORPHA:171439, frequent)
- GARS1 (glycyl-tRNA synthetase 1): spinal muscular atrophy, infantile, James type (OMIM:619042, 1/1)
- SCN4A (sodium voltage-gated channel alpha subunit 4): congenital myopathy 22A, classic (OMIM:620351, 1/1)
- PLEC (plectin): epidermolysis bullosa simplex 5B, with muscular dystrophy (OMIM:226670, 1/1)
- PFKM (phosphofructokinase, muscle): glycogen storage disease VII (OMIM:232800, 1/3)
- POMT1 (protein O-mannosyltransferase 1): POMT1-related limb-girdle muscular dystrophy R11 (ORPHA:86812, frequent)
- LAMA2 (laminin subunit alpha 2): muscular dystrophy, limb-girdle, autosomal recessive 23 (OMIM:618138, 1/1)
- DMD (dystrophin): dilated cardiomyopathy 3B (OMIM:302045)
- TRIP4 (thyroid hormone receptor interactor 4): spinal muscular atrophy with congenital bone fractures 1 (OMIM:616866, 3/3); congenital muscular dystrophy-respiratory failure-skin abnormalities-joint hyperlaxity syndrome (OMIM:617066, 3/3); Congenital muscular dystrophy-respiratory failure-skin abnormalities-joint hyperlaxity syndrome (ORPHA:486815, frequent)
- MYPN (myopalladin): Cap myopathy (ORPHA:171881, occasional); Childhood-onset nemaline myopathy (ORPHA:171439, frequent)
- CACNA1S (calcium voltage-gated channel subunit alpha1 S): congenital myopathy 18 (OMIM:620246, 8/9)
- ACTN2 (actinin alpha 2): myopathy, congenital, with structured cores and z-line abnormalities (OMIM:618654, 2/2); myopathy, distal, 6, adult-onset, autosomal dominant (OMIM:618655)
- ADGRG6 (adhesion G protein-coupled receptor G6): lethal congenital contracture syndrome 9 (OMIM:616503, 1/4)
- CASQ1 (calsequestrin 1): Tubular aggregate myopathy (ORPHA:2593, frequent)
- ASCC1 (activating signal cointegrator 1 complex subunit 1): spinal muscular atrophy with congenital bone fractures 2 (OMIM:616867)
- GIPC1 (GIPC PDZ domain containing family member 1): oculopharyngodistal myopathy 2 (OMIM:618940, 12/12)
- AIFM1 (apoptosis inducing factor mitochondria associated 1): Severe X-linked mitochondrial encephalomyopathy (ORPHA:238329, very frequent)
- CHRNB1 (cholinergic receptor nicotinic beta 1 subunit): congenital myasthenic syndrome 2A (OMIM:616313, 1/1)
- ACTA1 (actin alpha 1, skeletal muscle): congenital myopathy 2B (OMIM:620265, 1/1); Typical nemaline myopathy (ORPHA:171436, frequent); Scapulohumeroperoneal Myopathy (OMIM:616852); 1 more
- CAV3 (caveolin 3): distal myopathy Tateyama type (OMIM:614321, 1/1); Distal myopathy, Tateyama type (ORPHA:488650, frequent)
- PACSIN3 (protein kinase C and casein kinase substrate in neurons 3): congenital myopathy 27 (OMIM:621343, 3/3)
- MYL1 (myosin light chain 1): congenital myopathy with reduced type 2 muscle fibers (OMIM:618414, 2/2)
- FDXR (ferredoxin reductase): multiple mitochondrial dysfunctions syndrome 9B (OMIM:620887, 1/1)
- SELENON (selenoprotein N): rigid spine muscular dystrophy 1 (OMIM:602771, 8/8)
- NEB (nebulin): nemaline myopathy 2 (OMIM:256030, 1/7); Typical nemaline myopathy (ORPHA:171436, frequent); arthrogryposis multiplex congenita-6 (OMIM:619334); 1 more
- TWNK (twinkle mtDNA helicase): Sensory ataxic neuropathy-dysarthria-ophthalmoparesis syndrome (ORPHA:70595, frequent); sensory ataxic neuropathy, dysarthria, and ophthalmoparesis (OMIM:607459, 3/3)
- POLG (DNA polymerase gamma, catalytic subunit): progressive external ophthalmoplegia with mitochondrial DNA deletions, autosomal recessive 1 (OMIM:258450, 2/2); progressive external ophthalmoplegia with mitochondrial DNA deletions, autosomal dominant 1 (OMIM:157640); Sensory ataxic neuropathy-dysarthria-ophthalmoparesis syndrome (ORPHA:70595, frequent); 1 more
- MATR3 (matrin 3): amyotrophic lateral sclerosis type 21 (OMIM:606070, 1/1)
- ITGA7 (integrin subunit alpha 7): congenital muscular dystrophy due to integrin alpha-7 deficiency (OMIM:613204, 3/3)
- COL6A1 (collagen type VI alpha 1 chain): Ullrich congenital muscular dystrophy 1A (OMIM:254090); Ullrich congenital muscular dystrophy (ORPHA:75840, very frequent)
- MLIP (muscular LMNA interacting protein): myopathy with myalgia, increased serum creatine kinase, and with or without episodic rhabdomyolysis 1 (OMIM:620138, 1/1)
- COL12A1 (collagen type XII alpha 1 chain): Ullrich congenital muscular dystrophy (ORPHA:75840, very frequent); Bethlem myopathy 2 (OMIM:616471, 1/1); Ullrich congenital muscular dystrophy 2 (OMIM:616470, 3/3); 1 more
- SGCB (sarcoglycan beta): Beta-sarcoglycan-related limb-girdle muscular dystrophy R4 (ORPHA:119, frequent)
- NEK9 (NIMA related kinase 9): NEK9-related lethal skeletal dysplasia (OMIM:617022, 1/3)
- TMEM43 (transmembrane protein 43): Emery-Dreifuss muscular dystrophy 7, autosomal dominant (OMIM:614302, 1/2)
- ORAI1 (ORAI calcium release-activated calcium modulator 1): Tubular aggregate myopathy (ORPHA:2593, frequent)
- COL6A3 (collagen type VI alpha 3 chain): Ullrich congenital muscular dystrophy (ORPHA:75840, very frequent)
- DYSF (dysferlin): autosomal recessive limb-girdle muscular dystrophy type 2B (OMIM:253601)
- POPDC1 (popeye domain cAMP effector 1): autosomal recessive limb-girdle muscular dystrophy type 2X (OMIM:616812, 1/3)
- RYR3 (ryanodine receptor 3): congenital myopathy 20 (OMIM:620310, 1/1)
- COL6A2 (collagen type VI alpha 2 chain): Ullrich congenital muscular dystrophy (ORPHA:75840, very frequent); Ullrich congenital muscular dystrophy 1B (OMIM:620727, 4/4)
- CLCN6 (Cl-/H+ antiporter 6): neuronal ceroid lipofuscinosis 15 (OMIM:619173, 1/3)
- HNRNPA1 (heterogeneous nuclear ribonucleoprotein A1): inclusion body myopathy with early-onset Paget disease with or without frontotemporal dementia 3 (OMIM:615424); Inclusion body myopathy with Paget disease of bone and frontotemporal dementia (ORPHA:52430, very frequent)
- SGCA (sarcoglycan alpha): autosomal recessive limb-girdle muscular dystrophy type 2D (OMIM:608099, 1/1)
- HPDL (4-hydroxyphenylpyruvate dioxygenase like): neurodevelopmental disorder with progressive spasticity and brain white matter abnormalities (OMIM:619026, 3/5)
- COXFA4 (cytochrome c oxidase associated subunit FA4): mitochondrial complex IV deficiency, nuclear type 21 (OMIM:619065)
